miR-411-3p (seed AUGUAAC)
Homo sapiens, TargetScanHuman 8.0

Members: hsa-miR-379-3p UAUGUAACAUGGUCCACUAACU; hsa-miR-411-3p UAUGUAACACGGUCCACUAACC

Method: default predictions from seed matches in 3' UTRs; a lower score predicts stronger repression

Cumulative weighted context++ score -0.4 or lower (8):
ATP6V1G1, ATP6V1H, DUSP1, FAM174A, KRCC1, LRRC2, NIPSNAP3B, SLC35F3

Score from -0.4 to -0.2 (42):
ABHD10, AKAP5, AL626787.1, AP000889.3, CA5B, CCN2, CFAP97D1, CHIC1, CSNK2A2, DCK, DCUN1D5, DUSP10, ENPP6, FYTTD1, HACD2, ID4, ITGBL1, KCNJ13, KIAA0087, LHX6, OPCML, PAK2, PFN2, PHF21A, PPP1CB,
PPP2R2C, PRR7, PSIP1, PTPN9, RAB21, RGMB, RNF11, RYBP, SLC10A7, SLC30A1, SOST, SP3, SPOCK3, SUMO2, TCAIM, USP53, ZNF280C

Score weaker than -0.2, or not scored (260):
AAK1, ACP1, ACVR2B, ADAMTS5, ADAT2, AFF3, AGO4, AHSA2P, AIDA, ALCAM, ANKHD1, ANKRD17, AP1G1, AP3D1, AP4E1, APBB2, APP, ARMC8, ASXL2, ATRN, AZIN1, B3GALT1, BACH2, BAZ2B, BCLAF1,
BNC2, BTAF1, C15orf61, C1orf21, C6orf89, CACNA1E, CADM1, CALCR, CAMK1D, CAMK4, CAND1, CAPN7, CAPS, CBX5, CCDC85C, CCDC89, CCNT2, CDC42EP3, CDH2, CDKL2, CEP15, CHD7, CLASP1, CNTN4, COG5,
CTBP2, CYRIA, DGKH, DOCK11, DUSP8, DYNLT5, ELF2, ERBB4, ESRP2, ETNK1, FAM117B, FAM133A, FAM167A, FAM217B, FBXO33, FGF10, FKBP5, FMC1-LUC7L2, FNBP1L, FOXF1, FOXP2, FRMD5, FXR1, FZD3, GABPA,
GDF6, GDNF, GLUD2, GNA13, GNG2, GPR173, HCN1, HDAC5, HEATR5A, HECA, HELZ, HHIP, HIC2, HIF1A, HOOK3, HSPA4L, IGF1R, IL1RAPL1, ING5, INSYN2B, IRF2BP2, ISL2, ITGB6, JMJD1C, JPH4,
KCMF1, KCNB1, KCNJ2, KCNJ6, KCNK10, KCNN3, KDM2B, KDM7A, KIRREL1, LANCL3, LENG9, LHX9, LMLN, LRRC58, LUC7L2, MAP3K21, MAPRE2, MATR3, MEF2D, MEIS1, MGAT4A, MIDEAS, MLLT3, MPRIP, MRE11,
MRPL48, MSANTD4, MTDH, MTTP, NAA50, NDUFB9, NETO1, NFAT5, NLGN1, NME3, NOL4, NR4A3, NRDE2, NRF1, NRIP1, NRXN3, NSUN3, NUDCD2, NWD2, ORC4, OTP, P2RY1, PAPOLG, PAPPA, PAWR,
PDGFA, PDK3, PGM3, PHIP, PHKB, PHLDA1, PHYHIPL, PLCXD3, PLPPR5, PLXDC2, POU4F2, PPWD1, PRICKLE2, PRKAR1A, PSME3, PTAR1, PTPRD, PTRH2, PYGO1, QTMAN, RAPGEF1, RASAL2, RC3H1, RERG, RNF150,
RPE, RPS6KA6, RYK, SALL1, SAMD4A, SAMD8, SATB1, SDK2, SEC23IP, SEC24B, SEPHS1, SETD6, SH2B3, SHC3, SLC12A6, SLC2A13, SLF1, SLTM, SMAD4, SMURF1, SMURF2, SNAP25, SND1, SNIP1, SOX12,
SPATA13, SPCS2, SPTY2D1, SRCIN1, STAU2, STK38L, STX18, TADA2B, TAFA1, TCF7L2, TENM4, TENT4B, TFAP2B, THAP1, THBS1, THBS2, THRB, THSD4, TJP1, TLL2, TMED9, TMEM170B, TMEM200C, TMEM252, TMOD3,
TMX1, TNPO1, TNRC6C, TOMM70, TPD52, TRABD2B, TRPS1, TSC22D2, TSHZ1, TUT4, UBE2V2, UBR5, UBXN2B, UGDH, UQCC1, USP47, UST, VAT1L, WDR41, WDR82, XKR4, YY1, ZBTB10, ZBTB11, ZBTB8A,
ZC3H6, ZDHHC20, ZFHX4, ZFX, ZNF275, ZNF292, ZNF532, ZNF831, ZNFX1, ZNRF3
